Organism: Homo sapiens
Source: ChEA3 tissue library, urinary
Content: genes co-expressed with the factor in samples of this tissue

Co-expressed genes (300):
ZNF484, ZNF81, ZNF510, ZNF197, CRYBG3, PGGT1B, MARCHF7, MTERF1, ZNF564, MCM9, ZFYVE16, ERCC6L2, ZNF708, MFAP3, ZNF441, VPS8, DCAF17, PTPN13, RALGPS2, ERI2, PTAR1, AQR, CENPC, ZBTB41, MIER3,
ZNF75D, ZNF254, ZFP62, ZNF41, PIGN, ZSCAN23, ZNF586, ZNF252P, TTC21B, RP11-255H23.2, FAM20B, ZBED5, FBXL4, PFN1P2, ZNF181, RGPD8, ETAA1, MON2, FSBP, SPICE1, TRMT5, ZNF417, NOTCH2NLA, ZNF782, ZNF721,
ZNF680, BTBD8, HOMEZ, ICE2, GUF1, SKIC3, ATR, TMEM168, RBAK, CHM, ZNF790, TUBGCP5, ZNF235, SP3, LONP2, ZNF616, MCPH1, METTL15, DTWD1, SETMAR, SNX13, RP11-477E3.2, STXBP5, ZNF816, ZNF776,
GEN1, ANKRD50, GGNBP1, ZNF107, RP11-453N18.1, FPGT, NCKAP1, SNX18P3, ASXL2, NPM1P26, PIKFYVE, MYNN, ALG10B, MCC, MLH3, ZMYM1, CEP162, CLASP2, BLTP1, SYDE2, TASOR, ZNF846, POFUT3, DNAJB14, RAD51B,
BTBD3, ZNF772, HNRNPRP1, EXOC1, SMC5, G2E3, TET2, ANKRD20A5P, COG3, RP5-1021I20.4, ANGEL2, ZNF845, AKAP11, TRAPPC11, ZNF654, RP11-108A14.2, ZNF141, HEATR5B, ALMS1, GPD2, ATP11B, DOP1A, TMLHE, MARK1, ZNF507,
NAALADL2, QSER1, TENT2, ZNF561, MGA, ZNF799, RIC1, ZNF644, EFCAB7, SMARCAD1, AC026348.1, RP11-33B1.1, ZNF678, ZNF33B, RP11-705C15.2, LCORL, ZNF805, ERCC6, CLOCK, ANKRD18B, IFT80, COG6, USP15, FEM1B, ZNG1F,
ZMYM2, TRDMT1, RP11-5N19.3, HLA-DPB2, ZNF443, MFSD8, CFAP44, LNPK, MAP3K2, FAM185A, ZDHHC21, ANKRD20A11P, ARMCX5, ZBTB37, SRBD1, INVS, MED23, TBL1XR1, HCFC2, CEP350, KCTD18, THADA, FASTKD2, PGAP1, GDAP2,
ZNF112, RP11-15J10.8, AC012501.3, POLK, CTDSPL2, ZFYVE9, SLC35D1, ZNF12, NBPF3, CCNT2, TAS2R30, PALB2, RP11-210N13.1, ZNF699, PDS5A, RP11-176H8.1, NSUN3, ZNF780A, CHD9, TIGD1, SOS1, DDX18P5, MCTP2, DOCK1, RNF217,
RUFY2, RP11-160A9.3, PUS7L, ASCC1, RANBP2, BNIP3P26, ARAP2, EXOC4, AC000367.1, PIK3C3, CTD-2313N18.8, RP11-1023L17.1, PDE5A, CEP192, ZNF780B, ZSCAN20, TTC23, CREB1, ZNF460, ATAD2B, CMTR2, BIRC6, RP11-504P24.3, ZNF717, AKAP19,
NBPF1, GNPDA2, RNASEL, ZNF132, TPR, RPL31P58, ANAPC4, ZNF140, ERVFRD-1, RP11-210K20.6, PPIP5K2, RP11-631M21.7, LRRC37A16P, POLR1HASP, AGGF1, SPG11, ATF7IP, RELCH, TOGARAM1, GAPDHP42, TAS2R13, TBCK, TAS2R64P, FRYL, CTD-2553L13.7,
PDIK1L, USP31, TMEM144, BRWD3, PANK3, PKN2, N4BP2, EDEM3, SHPRH, SLF2, ZBED6, ZNF594, SLC30A6, GPR22, ZNF436, ZNF573, PRKD3, ZNF836, FAT1, ALG13, RAB3GAP2, POGLUT1, RP11-646I6.3, DICER1, RPE,
ZZZ3, ACAP2, WDR5B, TNPO1, LNPEP, DCTN5, ZBED8, CLDN20, RAD50, USP34, RP3-382I10.7, RP11-390P2.2, UST, BNIP2, KIAA1143, TAOK1, SMG1P1, RP11-474L11.5, MBLAC2, GTF3C3, ZDHHC20, SHOC1, RIF1, AP5M1, PARP8

Transcription factor: ZNF658 (zinc finger protein 658)
